Disease: autosomal dominant progressive external ophthalmoplegia with mitochondrial DNA deletions 3
Species: Mus musculus
Database: Alliance of Genome Resources disease annotations
Description: A chronic progressive external ophthalmoplegia that has material basis in heterozygous mutation in the TWNK gene on chromosome 10q24.31.
Identifier: DOID:0111520
Synonyms: PEOA3; progressive external ophthalmoplegia, autosomal dominant 3
Parent terms: is a autosomal dominant disease; is a chronic progressive external ophthalmoplegia
Evidence codes: IEA electronic annotation; TAS traceable author statement

Associated genes (1):
- Twnk (twinkle mtDNA helicase): implicated, TAS (Tg(ACTB-Twnk*A360T)HSuom) PMID:16301523; TAS (Tg(ACTB-Twnk*)DSuom) PMID:16301523 | implicated via orthology, IEA based on TWNK (Hsa), mtDNA-helicase (Dme)
